HOXB1 (homeobox B1)
Homo sapiens, ChEA3 tissue library, cervix

Content: genes co-expressed with the factor in samples of this tissue

Co-expressed genes (300):
CAPN13, DUOXA2, MYH14, LGALS7B, CEACAM5, ZFHX3, RP11-706C16.13, AC011513.3, DUOX2, SOX21, MUC4, TRBV4-3, CH17-262H11.1, S100A9, CEACAM6, OR2I1, LINC02694, TMEM278, RP11-402J7.2, RAPGEFL1, TRAJ40, AC069513.1, SIGLEC1, C1QC, NGB,
PLXNB3, ITPKC, AC133141.1, AMN, EPS8L1, H4C6, IGKV1-37, LBX1, RYR1, DUOXA1, CCR8, ALS2CL, TMPRSS4, SYT8, TRBV9, H3C3, VANGL2, UBA7, CYP4Z2P, H3C11, CRYBG2, IQCF2, H2BC3, RP11-1223D19.6, RP11-191A15.2,
IGLV2-18, IGHV2-26, EPN3, SP6, C1QA, CCN4, MUC20, KLHDC7B, RP11-1223D19.5, ALPK3, ELOA3DP, TRAV3, ADAM8, GIMAP1-GIMAP5, IGLVI-70, PRSS22, IGLV3-16, PGLYRP4, TRAJ25, RP11-427P5.2, IGLV2-34, NECTIN4, SLCO2B1, CD82, PRSS45P,
TAP1, ACP5, CLDN4, NOTCH3, SIX6, E2F3P1, H1-3, KIR2DP1, VILL, RP11-1094M14.8, ARHGAP23, RP11-191A15.1, TRBV5-6, GRHL3, MAPRE1P3, KRT16, TRAV8-6, KRT84, CAPN14, TRAJ34, IGHV4-31, SLC26A9, FOXN1, TRBV25-1, NANOGP2,
C1QB, VWA1, PGLYRP3, RP11-343B22.2, TRAJ22, CH17-60O17.5, LLNLF-176F2.1, TRAJ1, CYP2B7P, ARHGAP40, LLNLF-173C4.2, VN1R21P, CIITA, FUT3, ANO9, XAGE1A, RUFY4, ELOA3P, LSR, DSG4, PLEKHG5, TRAJ10, H4C13, TRAV4, PRSS50,
PML, TP53I11, SIPA1L3, TRBV2, TNFRSF18, PLEKHG7, IGLV5-45, IGHJ1, ARHGEF34P, IGHV1OR15-3, PPEF2, FAM163B, SOWAHB, CASZ1, APOE, SUSD4, PADI1, SHC2, PROM2, CTSD, RIN3, ARHGEF5, GIPC2, RASAL1, TYMP,
RP11-399K21.5, IGKV4-1, EFCC1, TMEM229B, PLCH1, EPHB3, GPR15, ZNF185, IGHV7-40, NLRC5, CEL, IGHV1OR16-1, CALB2, MUC20P1, TRAJ29, SMTNL1, TTC22, PRELID3BP6, IGHV3-20, RP11-639F1.3, ERBB2, IGHV4-55, GPSM3, FXYD3, IGLV1-36,
IGLV3-10, BUB1B-PAK6, CDC42BPG, GPRIN2, IGHV3-13, BCO1, STAB1, TRBV19, MYO3A, IGFL1, IGHV3-72, NLRP7, TOLLIP, PTK2B, TGM2, TMC8, NRSN1, HCG4P11, TNFAIP2, TRAJ24, ARHGAP4, TRAJ45, DTX2P1, HLA-B, IGLV3-9,
TRBV7-3, KRT32, OR56B1, TRBV5-5, OR52N1, CLDN3, IGSF9, PTX3, RP11-351O1.3, ARHGEF10L, IGKV3-7, TRDV1, A2ML1, PCSK5, PLEKHM1, RP11-747H7.1, CX3CL1, SRRM3, PRKD2, ROBO3, RHOT1P2, TRBJ2-2, IGKV1D-39, CPNE5, IGKV1D-27,
LIMD2, GPR68, CEP170B, LYNX1, MICALL2, KISS1, ARHGAP27, DTX2, LRP10, BCAP31P2, SPEG, TAP2, RP11-757F18.3, MAPK13, MAP3K6, DUOX1, TRBJ1-6, DYSF, AC136616.1, GRAP2, PLLP, SDC1, SERPINB3, RP11-152F13.13, ST14,
TRBV4-2, MXRA5, HELZ2, MICALL1, APOL1, RP11-83M16.4, RHCG, HLA-E, CTD-3187F8.15, TRAJ12, FCRL6, NBEAL2, RP11-216P6.2, PLCH2, HAPLN3, DBNL, ESAM, TCF3P1, ADAMTS2, HMGA1P5, TGM1, WDR91, CD3E, CSF3, TRAJ33,
BCAP31P1, PCP4L1, FGFR3, H3C12, GAPDHP54, IGHV2-70, TEX55, B3GNT8, PTP4A3, TRAV13-1, LCN2, ARHGEF1, MOGAT2, RP11-486B10.4, TRAV12-2, RPL38P4, SLC37A2, RP5-1050K3.3, ZNF750, HMGN1P36, NECTIN1, NDUFB8P1, HS6ST1, IGHV1OR15-4, RP11-361C13.1
